Transcription factor: DEK (DEK proto-oncogene) (part 2 of 3)
Species: Homo sapiens
Database: TFLink, small- and large-scale evidence

Targets, continued:
GPR37L1, GPR39, GPR6, GPR62, GPRC5A, GPRC5B, GPRIN1, GPS2, GPSM1, GPSM2, GPSM3, GPT2, GPX1, GPX4, GPX8, GRAMD1A, GRAMD1B, GRAMD1C, GRAMD2A, GRAMD4, GRB2, GREB1L, GRHPR, GRIA4, GRIFIN,
GRIK2, GRIK4, GRIN2C, GRIN3B, GRIPAP1, GRK2, GRK4, GRK5, GRK6, GRM8, GRN, GRPEL2, GSAP, GSDMD, GSE1, GSK3A, GSK3B, GSKIP, GSN, GSPT1, GSR, GSS, GSTA4, GSTCD, GSTO1,
GSTZ1, GTF2A1, GTF2A2, GTF2E2, GTF2H1, GTF2H3, GTF2H4, GTF2I, GTF2IRD1, GTF3C1, GTF3C2, GTF3C3, GTF3C4, GTF3C5, GTF3C6, GTPBP1, GTPBP2, GTPBP3, GTSE1, GUCA2A, GUCA2B, GUCD1, GUF1, GUK1, GUSB,
GVQW3, GXYLT1, GYG1, GYS1, GZF1, H1-10, H1-2, H1-4, H2AC11, H2AC12, H2AC20, H2AC21, H2AC25, H2AC4, H2AC6, H2AC7, H2AJ, H2AX, H2AZ2, H2BC11, H2BC15, H2BC17, H2BC18, H2BC21, H2BC26,
H2BC3, H2BC4, H2BC5, H2BK1, H3-3A, H3C1, H4C1, H6PD, HAAO, HABP4, HACD1, HACD2, HACE1, HACL1, HADHA, HADHB, HAGH, HAGHL, HAPLN2, HAPLN3, HARBI1, HARS1, HARS2, HAS2, HASPIN,
HAT1, HAUS1, HAUS2, HAUS3, HAUS4, HAUS5, HAUS6, HAUS8, HAX1, HBA1, HBEGF, HBP1, HBQ1, HCCS, HCFC1, HCFC1R1, HCFC2, HCLS1, HCN2, HCN3, HCST, HDAC1, HDAC10, HDAC11, HDAC3,
HDAC4, HDAC5, HDAC6, HDAC7, HDAC8, HDDC3, HDGF, HDHD2, HEATR1, HEATR5A, HEATR6, HEBP1, HECA, HECTD1, HECTD2, HECTD3, HECTD4, HEG1, HELB, HELQ, HELZ, HELZ2, HEMK1, HEMK2, HENMT1,
HERC1, HERC3, HERC4, HERC5, HERC6, HERPUD1, HERPUD2, HES1, HES4, HES7, HESX1, HEXB, HEXIM1, HEXIM2, HEY1, HGH1, HGSNAT, HHATL, HHEX, HIBADH, HIBCH, HIC1, HIF1A, HIF1AN, HIGD1A,
HIGD1B, HIGD2A, HIGD2B, HIKESHI, HILPDA, HINFP, HINT2, HINT3, HIP1, HIP1R, HIPK1, HIPK3, HIRA, HJURP, HJV, HK3, HLA-DMA, HLA-DQB1, HLTF, HLX, HM13, HMBOX1, HMBS, HMCES, HMCN1,
HMCN2, HMG20B, HMGA1, HMGB1, HMGCR, HMGN2, HMGN3, HMGN4, HMGXB4, HMMR, HMOX1, HMOX2, HNRNPA0, HNRNPA1, HNRNPAB, HNRNPC, HNRNPD, HNRNPDL, HNRNPF, HNRNPH2, HNRNPH3, HNRNPK, HNRNPL, HNRNPLL, HNRNPR,
HNRNPU, HNRNPUL1, HNRNPUL2, HNRNPUL2-BSCL2, HOMER1, HOMER2, HOMEZ, HOOK1, HOOK2, HOOK3, HOXA1, HOXA11, HOXA13, HOXA5, HOXA6, HOXA9, HOXC10, HOXC11, HOXC12, HOXC13, HOXC4, HOXC5, HOXC6, HOXC9, HOXD12,
HPCAL1, HPDL, HPF1, HPS1, HPS3, HPS4, HPS5, HPS6, HPX, HR, HRCT1, HRH1, HRH3, HROB, HS1BP3, HS2ST1, HSBP1, HSBP1L1, HSCB, HSD11B1L, HSD17B10, HSD17B11, HSD17B14, HSD17B4, HSD17B8,
HSD3B7, HSDL2, HSF1, HSF2, HSF2BP, HSF4, HSP90AA1, HSP90B1, HSPA13, HSPA1A, HSPA1B, HSPA1L, HSPA2, HSPA4, HSPA5, HSPA6, HSPA9, HSPB1, HSPB6, HSPB7, HSPB8, HSPB9, HSPBAP1, HSPBP1, HSPE1,
HSPE1-MOB4, HTD2, HTR5A, HTRA2, HUS1, HUWE1, HYAL2, HYAL3, HYCC1, HYCC2, HYI, HYKK, IARS1, IARS2, IBA57, IBTK, ICAM1, ICAM4, ICAM5, ICE1, ICE2, ICMT, ID1, ID2, ID3,
IDE, IDH1, IDH3A, IDH3B, IDH3G, IDI1, IDNK, IER2, IER3, IER3IP1, IER5, IER5L, IFFO2, IFI27L1, IFI30, IFI35, IFI6, IFIH1, IFIT1, IFITM3, IFNAR1, IFNGR1, IFRD1, IFRD2, IFT122,
IFT140, IFT172, IFT20, IFT22, IFT25, IFT38, IFT46, IFT52, IFT56, IFT70A, IFT70B, IFT74, IFT80, IFT81, IFTAP, IGBP1, IGDCC4, IGF1R, IGF2BP3, IGF2R, IGFBP3, IGFBP4, IGFBP6, IGFL4, IGFLR1,
IGHMBP2, IGLV1-36, IGLV1-47, IGLV1-51, IGLV11-55, IGLV2-33, IGLV6-57, IGSF22, IKBIP, IKBKB, IKBKE, IKBKG, IKZF4, IKZF5, IL11, IL13RA1, IL15, IL17C, IL17RA, IL17RB, IL17RC, IL17RD, IL18R1, IL1R1, IL1RAP,
IL20, IL20RB, IL22RA1, IL23A, IL24, IL27RA, IL34, IL4I1, IL4R, IL5, IL5RA, IL6R, IL6ST, ILF2, ILF3, ILK, ILKAP, ILRUN, IMMP2L, IMMT, IMP3, IMP4, IMPA2, IMPACT, IMPDH1,
IMPDH2, IMPG1, INAFM1, INAFM2, INCA1, INCENP, INF2, ING1, ING2, ING3, ING4, ING5, INHBE, INIP, INKA1, INKA2, INO80, INO80B, INO80B-WBP1, INO80C, INO80D, INO80E, INPP4B, INPP5A, INPP5B,
INPP5E, INPP5F, INPP5J, INPP5K, INPPL1, INSIG1, INSIG2, INSL6, INSR, INSRR, INSYN2B, INTS1, INTS10, INTS11, INTS12, INTS13, INTS14, INTS15, INTS2, INTS3, INTS4, INTS5, INTS6, INTS7, INTS8,
INTS9, INVS, IP6K1, IPMK, IPO11, IPO13, IPO4, IPO8, IPO9, IPPK, IQANK1, IQCB1, IQCE, IQCH, IQCM, IQCN, IQGAP1, IQGAP3, IQSEC1, IRAK1BP1, IRAK2, IRAK4, IREB2, IRF1, IRF2,
IRF2BP1, IRF2BP2, IRF2BPL, IRF3, IRF9, IRGQ, IRS2, ISCA2, ISCU, ISG15, ISG20, ISG20L2, ISL2, ISLR2, ISOC2, IST1, ISY1, ISYNA1, ITCH, ITFG2, ITGA1, ITGA10, ITGA2, ITGA3, ITGA5,
ITGA6, ITGA7, ITGA9, ITGAE, ITGAV, ITGB1, ITGB1BP1, ITGB1BP2, ITGB3BP, ITGB4, ITGB5, ITGB7, ITGB8, ITIH4, ITLN2, ITPKA, ITPKC, ITPR1, ITPR2, ITPR3, ITPRIP, ITPRIPL2, ITSN1, IVD, IVNS1ABP,
IWS1, IZUMO4, JADE1, JADE2, JAG1, JAGN1, JAK1, JAK2, JAML, JARID2, JKAMP, JMJD1C, JMJD4, JMJD6, JMJD7, JMJD8, JOSD1, JOSD2, JPH2, JPT2, JRK, JRKL, JSRP1, JTB, JUN,
JUNB, JUND, KALRN, KANK3, KANSL1, KANSL1L, KANSL2, KANSL3, KANTR, KARS1, KAT2A, KAT2B, KAT5, KAT6A, KAT7, KAT8, KATNBL1, KATNIP, KAZALD1, KBTBD3, KBTBD4, KBTBD6, KBTBD7, KCNAB2, KCNB1,
KCNC4, KCND1, KCNE2, KCNG1, KCNG3, KCNH1, KCNH6, KCNH7, KCNIP2, KCNJ11, KCNJ12, KCNK1, KCNK5, KCNN4, KCNQ1, KCNQ2, KCNT1, KCP, KCTD10, KCTD11, KCTD13, KCTD14, KCTD15, KCTD16, KCTD2,
KCTD20, KCTD21, KCTD3, KCTD5, KCTD6, KCTD7, KCTD9, KDELR1, KDELR2, KDM1A, KDM1B, KDM2A, KDM2B, KDM3B, KDM4B, KDM4C, KDM4D, KDM5A, KDM5B, KDM6A, KDM7A, KDM8, KDSR, KEAP1, KHDC1,
KHDC4, KHDRBS1, KHDRBS3, KHK, KIAA0040, KIAA0319, KIAA0319L, KIAA0513, KIAA0586, KIAA0753, KIAA0825, KIAA0930, KIAA1143, KIAA1191, KIAA1328, KIAA1586, KIAA1671, KIAA1958, KIAA2013, KICS2, KIDINS220, KIF11, KIF14, KIF15, KIF18A,
KIF18B, KIF1B, KIF1C, KIF20A, KIF20B, KIF21A, KIF21B, KIF22, KIF23, KIF26A, KIF27, KIF2A, KIF2C, KIF3B, KIF4A, KIF9, KIFBP, KIFC1, KIFC2, KIFC3, KIN, KIRREL1, KIRREL3, KISS1, KLC2,
KLC4, KLF10, KLF11, KLF13, KLF16, KLF2, KLF4, KLF6, KLHDC1, KLHDC10, KLHDC4, KLHDC8B, KLHDC9, KLHL11, KLHL12, KLHL17, KLHL18, KLHL20, KLHL22, KLHL24, KLHL26, KLHL27, KLHL30, KLHL35, KLHL40,
KLHL42, KLHL5, KLHL7, KLK10, KLLN, KLRC2, KLRG1, KLRK1, KMT2A, KMT2B, KMT2D, KMT2E, KMT5A, KMT5B, KMT5C, KNL1, KNOP1, KNTC1, KPNA2, KPNA3, KPNA4, KPNA6, KPNA7, KPNB1, KPTN,
KRABD2, KRABD5, KRAS, KRCC1, KREMEN2, KRI1, KRIT1, KRR1, KRT16, KRT17, KRT18, KRT19, KRT34, KRT7, KRT78, KRT8, KRT80, KRT86, KRTCAP2, KRTDAP, KTI12, KXD1, KYAT1, KYAT3, L2HGDH,
L3HYPDH, L3MBTL1, L3MBTL2, LACTB, LACTB2, LAD1, LAG3, LAIR1, LAMA2, LAMA3, LAMA5, LAMB3, LAMC1, LAMP1, LAMTOR1, LAMTOR2, LAMTOR5, LANCL2, LAP3, LAPTM4A, LARP1, LARP1B, LARP4, LARP7, LARS2,
LAS1L, LASP1, LASP1NB, LATS1, LATS2, LBHD1, LBX2, LCA5L, LCAT, LCLAT1, LCMT1, LCMT2, LCN12, LCN2, LCN8, LCNL1, LCORL, LDAF1, LDAH, LDB1, LDB3, LDHA, LDHC, LDHD, LDLR,
LDLRAD3, LDLRAD4, LDLRAP1, LEKR1, LEMD1, LEMD2, LEMD3, LENEP, LENG1, LEO1, LEPR, LEPROT, LETM1, LETMD1, LFNG, LGALSL, LGI4, LGMN, LGR4, LGR6, LHFPL2, LHFPL5, LHPP, LHX1, LHX2,
LHX3, LIFR, LIG1, LIG3, LIG4, LIMA1, LIMD1, LIMD2, LIME1, LIMK2, LIN28A, LIN37, LIN52, LIN54, LIN7B, LIN7C, LINC03040, LINGO1, LIPA, LIPH, LIPT1, LIPT2, LITAF, LITAFD, LIX1,
LIX1L, LKAAEAR1, LLGL2, LLPH, LMAN1L, LMAN2, LMAN2L, LMBR1, LMBR1L, LMBRD1, LMBRD2, LMF2, LMLN, LMNA, LMNB1, LMNTD1, LMO1, LMO4, LMTK1, LMTK2, LMTK3, LNPEP, LNX1, LNX2, LOC102723971,
LOC112694756, LOC402624, LOC645967, LONP1, LONP2, LONRF3, LOX, LOXHD1, LOXL4, LPAR2, LPCAT1, LPCAT3, LPCAT4, LPGAT1, LPIN1, LPIN2, LPIN3, LPXN, LRATD2, LRBA, LRCH1, LRCH3, LRCH4, LRFN4, LRIF1,
LRIG2, LRP1, LRP10, LRP11, LRP12, LRP2BP, LRP3, LRP4, LRP8, LRPPRC, LRR1, LRRC1, LRRC14, LRRC14B, LRRC23, LRRC24, LRRC27, LRRC28, LRRC37A3, LRRC37B, LRRC40, LRRC41, LRRC42, LRRC45, LRRC46,
LRRC47, LRRC49, LRRC57, LRRC58, LRRC59, LRRC71, LRRC75B, LRRC8A, LRRC8B, LRRC8D, LRRC8E, LRRFIP2, LRRIQ3, LRRK1, LRRN4CL, LRSAM1, LRWD1, LSG1, LSM1, LSM10, LSM11, LSM14A, LSM14B, LSM2, LSM3,
LSM5, LSM6, LSM7, LSM8, LSMEM2, LSR, LST1, LTAP1, LTB4R, LTB4R2, LTBP3, LTBP4, LTBR, LTC4S, LTK, LTN1, LTO1, LUC7L, LUC7L2, LUC7L3, LURAP1L, LXN, LY6E, LY6G5C, LY6K,
LYAR, LYN, LYPD1, LYPD5, LYPLA1, LYPLA2, LYRM1, LYRM2, LYRM4, LYRM7, LYSMD1, LYSMD4, LZIC, LZTR1, LZTS2, M6PR, MACIR, MACO1, MACROD1, MAD1L1, MAD2L1BP, MADCAM1, MADD, MAF1, MAFA,
MAFB, MAFG, MAFK, MAGEF1, MAGI3, MAGOH, MAGOHB, MAIP1, MAK, MALT1, MAMDC4, MAML2, MAML3, MAN1A1, MAN1A2, MAN1B1, MAN1C1, MAN2A1, MAN2A2, MAN2B1, MAN2C1, MANBAL, MANF, MAP1A, MAP1LC3A,
MAP1LC3B, MAP2K1, MAP2K2, MAP2K3, MAP2K5, MAP2K6, MAP2K7, MAP3K1, MAP3K10, MAP3K11, MAP3K12, MAP3K13, MAP3K14, MAP3K3, MAP3K5, MAP3K6, MAP3K7, MAP3K8, MAP4, MAP4K1, MAP4K2, MAP4K3, MAP4K4, MAP4K5, MAP6D1,
MAPDA, MAPK10, MAPK11, MAPK14, MAPK1IP1L, MAPK3, MAPK6, MAPK7, MAPK8, MAPK8IP1, MAPK8IP3, MAPK9, MAPKAP1, MAPKAPK3, MAPKAPK5, MAPKBP1, MAPRE1, MAPT, MARCHF10, MARCHF2, MARCHF4, MARCHF5, MARCHF6, MARCHF7, MARCHF8,
MARCHF9, MARCKSL1, MARF1, MARK1, MARK2, MARK3, MARK4, MARS2, MARVELD1, MARVELD2, MAST1, MAST3, MASTL, MAT2A, MAT2B, MATCAP1, MATCAP2, MATR3, MAU2, MAX, MAZ, MB, MB21D2, MBD1, MBD2,
MBD3, MBD4, MBD5, MBD6, MBIP, MBLAC1, MBLAC2, MBOAT1, MBP, MBTD1, MBTPS1, MBTPS2, MC1R, MC3R, MC5R, MCAM, MCAT, MCCD1, MCEE, MCF2L, MCF2L2, MCFD2, MCIDAS, MCM10, MCM3AP,
MCM4, MCM5, MCM7, MCM8, MCMBP, MCOLN1, MCPH1, MCRIP2, MCRS1, MCTP1, MCUB, MCUR1, MDC1, MDH1B, MDH2, MDK, MDM2, MDM4, MDN1, MDP1, ME1, ME2, MEAF6, MEAK7, MECOM,
MECR, MED1, MED10, MED11, MED12, MED13, MED14, MED15, MED17, MED18, MED19, MED20, MED21, MED22, MED23, MED24, MED25, MED26, MED27, MED29, MED30, MED31, MED4, MED8, MED9,
MEF2A, MEF2B, MEF2D, MEGF6, MEGF8, MEGF9, MEI1, MEIS1, MEIS2, MELK, MELTF, MEMO1, MEN1, MEOX1, MEPCE, MESD, MEST, MET, METAP1, METRN, METTL1, METTL13, METTL15, METTL16, METTL17,
METTL18, METTL22, METTL23, METTL25, METTL25B, METTL26, METTL27, METTL2B, METTL3, METTL4, METTL9, MEX3A, MEX3B, MEX3C, MFAP1, MFAP3, MFAP3L, MFAP5, MFF, MFGE8, MFN1, MFN2, MFNG, MFSD1, MFSD11,
MGA, MGAT1, MGAT2, MGAT4B, MGAT5, MGAT5B, MGLL, MGME1, MGRN1, MGST2, MGST3, MIA3, MIB1, MIB2, MICALL1, MICALL2, MICB, MICOS10, MICOS10-NBL1, MICU1, MICU2, MID1IP1, MIDEAS, MIDN, MIEF2,
MIEN1, MIF4GD, MIGA1, MIGA2, MIIP, MIMS1, MINDY1, MINDY2, MINDY3, MINPP1, MIOS, MIOX, MIPEP, MIS12, MIS18A, MIS18BP1, MISFA, MISO1, MISP, MITD1, MITF, MIX23, MKI67, MKKS, MKLN1,
MKNK1, MKNK2, MKRN1, MKRN2, MKRN3, MLEC, MLF2, MLH1, MLH3, MLKL, MLLT1, MLLT3, MLLT6, MLX, MLXIP, MLXIPL, MMACHC, MMADHC, MMP11, MMP15, MMP24OS, MMRN1, MMRN2, MMS19, MMS22L,
MMUT, MN1, MNAT1, MNMIP1, MNT, MNX1, MOB1A, MOB3A, MOB3B, MOB4, MOCOS, MOCS3, MOGS, MON1A, MORC3, MORC4, MORF4L1, MORN1, MORN2, MORN4, MORN5, MOSPD1, MOSPD2, MPC2, MPDU1,
MPG, MPHOSPH10, MPHOSPH6, MPHOSPH8, MPI, MPLKIP, MPND, MPP2, MPRIP, MPV17L2, MPZL1, MPZL2, MPZL3, MRE11, MREG, MRFAP1, MRFAP1L1, MRGBP, MRGPRX4, MRI1, MRM1, MRM2, MRM3, MROH1, MROH6,
MROH7, MRPL10, MRPL11, MRPL12, MRPL15, MRPL16, MRPL17, MRPL18, MRPL19, MRPL2, MRPL20, MRPL21, MRPL22, MRPL24, MRPL27, MRPL28, MRPL3, MRPL30, MRPL33, MRPL34, MRPL36, MRPL38, MRPL39, MRPL4, MRPL40,
MRPL41, MRPL43, MRPL44, MRPL46, MRPL47, MRPL49, MRPL50, MRPL51, MRPL52, MRPL54, MRPL55, MRPL57, MRPL58, MRPL9, MRPS10, MRPS11, MRPS12, MRPS14, MRPS15, MRPS16, MRPS17, MRPS18A, MRPS18B, MRPS18C, MRPS2,
MRPS21, MRPS23, MRPS24, MRPS25, MRPS27, MRPS28, MRPS30, MRPS31, MRPS34, MRPS35, MRPS7, MRPS9, MRRF, MRS2, MRTFA, MRTO4, MS4A6E, MSANTD2, MSANTD3, MSH2, MSH3, MSH4, MSH5, MSI2, MSL2,
MSL3, MSLN, MSLNL, MSMP, MSRA, MSRB1, MST1R, MSTO1, MT-CO1, MT-ND1, MT-ND4, MT-ND4L, MT1F, MT1X, MT2A, MTA1, MTA2, MTAP, MTARC1, MTARC2, MTBP, MTCH2, MTCL2, MTDH, MTERF1,
MTERF2, MTERF3, MTERF4, MTF1, MTF2, MTFMT, MTFP1, MTFR1, MTFR1L, MTFR2, MTG1, MTG2, MTHFD1, MTHFD1L, MTHFD2, MTHFD2L, MTHFS, MTHFSD, MTIF2, MTIF3, MTM1, MTMR11, MTMR12, MTMR14, MTMR2,
MTMR4, MTMR9, MTNAP1, MTOR, MTPN, MTR, MTRES1, MTREX, MTRF1, MTRF1L, MTSS2, MTTP, MTX1, MTX2, MTX3, MUC1, MUC12, MUC2, MUL1, MUS81, MUTYH, MVB12A, MVK, MVP, MXD3,
MXI1, MXRA7, MYB, MYBBP1A, MYBL2, MYBPC2, MYC, MYCBP2, MYCL, MYD88, MYDGF, MYEOV, MYG1, MYH9, MYL11, MYL12A, MYL5, MYL6, MYL6B, MYLIP, MYLK, MYNN, MYO10, MYO15B, MYO18A,
MYO18B, MYO19, MYO1D, MYO1E, MYO1G, MYO5A, MYO5B, MYO9A, MYO9B, MYOF, MYOM3, MYORG, MYPN, MYPOP, MYRF, MYSM1, MZB1, MZF1, MZT1, MZT2A, N4BP2, N4BP2L2, NAA15, NAA16, NAA20,
NAA30, NAA35, NAA38, NAA40, NAA50, NAA80, NAB2, NABP2, NACA, NACC1, NACC2, NADK, NADK2, NADSYN1, NAE1, NAF1, NAGA, NANOS3, NANS, NAP1L1, NAP1L4, NAPA, NAPG, NAPRT, NARF,
NARS1, NARS2, NASP, NAT10, NAT9, NAXD, NAXE, NBAS, NBEAL1, NBEAL2, NBL1, NBN, NBPF1, NBR1, NCAPD2, NCAPG, NCAPG2, NCAPH, NCAPH2, NCBP1, NCBP2, NCBP2AS2, NCBP2L, NCBP3, NCDN,
NCEH1, NCK1, NCKAP1, NCKIPSD, NCOA1, NCOA3, NCOA4, NCOA5, NCOA7, NCOR1, NCOR2, NCS1, NCSTN, NDC1, NDC80, NDE1, NDEL1, NDOR1, NDST1, NDST2, NDUFA10, NDUFA11, NDUFA12, NDUFA2, NDUFA3,
NDUFA6, NDUFA7, NDUFA8, NDUFA9, NDUFAB1, NDUFAF1, NDUFAF3, NDUFAF4, NDUFAF5, NDUFAF6, NDUFAF7, NDUFAF8, NDUFB1, NDUFB10, NDUFB3, NDUFB5, NDUFB6, NDUFB7, NDUFB8, NDUFB9, NDUFC1, NDUFC2, NDUFC2-KCTD14, NDUFS1, NDUFS2,
NDUFS3, NDUFS4, NDUFS5, NDUFS6, NDUFS7, NDUFV1, NDUFV3, NECAB3, NECAP2, NECTIN2, NEDD1, NEDD4, NEDD4L, NEDD8, NEDD8-MDP1, NEGR1, NEIL1, NEIL2, NEK1, NEK11, NEK2, NEK4, NEK7, NEK8, NEK9,
NELFB, NELFCD, NELFE, NEMP1, NEMP2, NES, NET1, NETO2, NEU1, NEU3, NEURL1, NEURL1B, NEURL2, NEURL3, NEURL4, NF1, NF2, NFAT5, NFATC2, NFATC2IP, NFATC3, NFE2, NFE2L1, NFE2L2, NFIA,
NFKB2, NFKBIA, NFKBIB, NFKBIL1, NFS1, NFX1, NFXL1, NFYA, NFYC, NGDN, NGEF, NGLY1, NGRN, NHERF1, NHERF2, NHLRC3, NHLRC4, NHP2, NHS, NHSL3, NIBAN2, NIBAN3, NICN1, NIF3L1, NIN,
NINJ1, NIP7, NIPA2, NIPAL3, NIPBL, NIPSNAP2, NIPSNAP3A, NISCH, NIT1, NKAIN1, NKAIN4, NKAP, NKAPD1, NKIRAS1, NKIRAS2, NKPD1, NKRF, NKTR, NKX3-2, NLE1, NLGN2, NLK, NLN, NLRC3, NLRC5,
NLRX1, NME1, NME2, NME3, NME6, NMNAT1, NMRAL1, NMT1, NNMT, NNT, NOB1, NOC2L, NOC3L, NOC4L, NOCT, NOD1, NOG, NOL10, NOL11, NOL12, NOL3, NOL6, NOL7, NOL8, NOL9,
NOLC1, NOM1, NOP10, NOP14, NOP16, NOP2, NOP53, NOP9, NOPCHAP1, NOSIP, NOTCH1, NOXA1, NOXO1, NPAS2, NPAT, NPBWR2, NPC1, NPC2, NPDC1, NPFF, NPHP3, NPHP4, NPIPB2, NPLOC4, NPM3,
NPPB, NPR1, NPR2, NPRL2, NPRL3, NPTN, NPW, NQO1, NQO2, NR1D1, NR1H2, NR1H3, NR2C1, NR2C2, NR2C2AP, NR2F1, NR2F6, NR3C1, NR4A1, NR4A2, NR4A3, NR6A1, NRAP, NRARP, NRAS,
NRBF2, NRDC, NREP, NRF1, NRG4, NRL, NRN1L, NRP2, NRTN, NRXN2, NSA2, NSD1, NSD2, NSD3, NSDHL, NSG2, NSL1, NSMCE1, NSMCE2, NSMCE3, NSMCE4A, NSMF, NSUN2, NSUN4, NSUN5,
NSUN6, NT5C, NT5C2, NT5DC1, NT5DC2, NT5DC3, NTAN1, NTAQ1, NTHL1, NTMT1, NTN3, NTRK1, NUB1, NUBP1, NUBP2, NUBPL, NUCB1, NUCB2, NUCKS1, NUDCD1, NUDCD2, NUDT1, NUDT13, NUDT14, NUDT15,
NUDT16L1, NUDT17, NUDT18, NUDT19, NUDT22, NUDT3, NUDT5, NUDT6, NUDT8, NUDT9, NUF2, NUFIP1, NUFIP2, NUMA1, NUMB, NUMBL, NUP107, NUP133, NUP153, NUP155, NUP160, NUP188, NUP205, NUP210, NUP214,
NUP37, NUP42, NUP54, NUP58, NUP62, NUP85, NUP88, NUP93, NUP98, NUS1, NUSAP1, NUTF2, NUTM1, NVL, NXF1, NXN, NXNL2, NXPH4, NYAP1, OAS1, OAS3, OAZ1, OAZ2, OBI1, OBSCN-AS1,
OCEL1, OCIAD2, OCSTAMP, ODAD1, ODAD4, ODC1, ODF2L, ODR4, OGA, OGDH, OGFOD2, OGFOD3, OGFR, OGG1, OGT, OIP5, OLFM1, OLFM2, OLFML3, OLR1, OMA1, ONECUT2, ONECUT3, OOSP3, OPA1,
OPHN1, OPN1SW, OPN4, OPRL1, OPTN, OR51D1, ORAI1, ORAI2, ORC1, ORC2, ORC3, ORC5, ORC6, ORMDL1, ORMDL2, ORMDL3, OS9, OSBP2, OSBPL11, OSBPL1A, OSBPL3, OSBPL5, OSBPL6, OSBPL7, OSBPL8,
OSCP1, OSER1, OSGEP, OSGEPL1, OSMR, OSR2, OST4, OSTF1, OTUB1, OTUD1, OTUD3, OTUD4, OTUD5, OTUD7B, OTULIN, OTULINL, OVCA2, OVOL1, OXCT1, OXLD1, OXNAD1, OXSR1, P2RX1, P2RX6, P2RY11,
P2RY8, P3H1, P3H4, P4HA1, P4HA2, P4HB, P4HTM, PA2G4, PAAF1, PAAT, PABIR1, PABPC1, PABPC4, PABPN1, PACC1, PACS1, PACS2, PACSIN2, PACSIN3, PADI2, PAF1, PAFAH1B1, PAFAH1B2, PAFAH2, PAGR1,
PAICS, PAIP1, PAIP2, PAK1, PAK1IP1, PAK2, PAK6, PALB2, PALLD, PALM, PALM3, PALMD, PALS1, PAM16, PAN2, PAN3, PANK3, PANK4, PANO1, PANX1, PAPLN, PAPOLG, PAPPA, PAPSS1, PAPSS2,
PAQR4, PAQR6, PARD6A, PARD6B, PARK7, PARL, PARN, PARP1, PARP10, PARP14, PARP16, PARP2, PARP3, PARP4, PARP6, PARP9, PARPBP, PASK, PATL1, PATL2, PATZ1, PAWR, PAXBP1, PAXIP1, PAXX,
PBK, PBRM1, PBX1, PBX2, PBX3, PBXIP1, PC, PCBD2, PCBP1, PCBP2, PCBP4, PCCA, PCCB, PCDH1, PCDH10, PCDHB10, PCDHB2, PCDHB9, PCDHGA10, PCDHGB7, PCED1B, PCF11, PCGF1, PCGF2, PCGF5,
PCGF6, PCID2, PCIF1, PCK2, PCLAF, PCM1, PCMTD1, PCMTD2, PCNP, PCNT, PCNX1, PCNX2, PCNX3, PCNX4, PCSK1, PCSK4, PCSK9, PCYOX1, PCYOX1L, PCYT1A, PCYT2, PDAP1, PDCD10, PDCD11, PDCD2,
PDCD2L, PDCD4, PDCD5, PDCD6, PDCD7, PDCL, PDCL3, PDE10A, PDE11A, PDE12, PDE2A, PDE3A, PDE4A, PDE4C, PDE4D, PDE5A, PDE6D, PDE6G, PDE7A, PDE7B, PDE8A, PDF, PDGFA, PDGFRB, PDHA1,
PDHB, PDHX, PDIA2, PDIA4, PDIA5, PDIK1L, PDK2, PDK4, PDLIM1, PDLIM2, PDLIM7, PDRG1, PDS5A, PDSS1, PDSS2, PDXDC1, PDXK, PDXP, PDZD11, PDZD2, PDZD7, PDZD8, PDZD9, PDZK1IP1, PEAK1,
PEAR1, PEBP1, PEBP4, PEF1, PEG10, PELI1, PELO, PELP1, PEMT, PEPD, PER1, PER2, PERCC1, PERP, PET100, PEX1, PEX10, PEX11A, PEX11B, PEX11G, PEX12, PEX13, PEX14, PEX16, PEX26,
PEX3, PEX39, PEX5, PEX6, PFAS, PFDN1, PFDN2, PFDN4, PFDN5, PFDN6, PFKFB1, PFKFB4, PFKM, PFN1, PFN2, PGAM1, PGAM2, PGAM5, PGAP2, PGAP4, PGBD1, PGBD2, PGBD4, PGCKA1, PGGT1B,
PGK1, PGLS, PGM1, PGM2, PGM2L1, PGM3, PGP, PGPEP1, PGS1, PHACTR4, PHAF1, PHAX, PHB1, PHB2, PHC1, PHC3, PHETA1, PHF1, PHF12, PHF13, PHF19, PHF20, PHF21A, PHF23, PHF5A,
PHF6, PHF7, PHGDH, PHKA1, PHKA2, PHKG1, PHKG2, PHLDA2, PHLDA3, PHLPP1, PHOSPHO1, PHOX2A, PHPT1, PHRF1, PHTF1, PHTF2, PHYH, PHYHD1, PHYHIP, PI3, PI4K2A, PI4KB, PIAS1, PIAS3, PIAS4,
PIBF1, PICALM, PIERCE1, PIERCE2, PIEZO1, PIF1, PIGB, PIGBOS1, PIGC, PIGF, PIGG, PIGH, PIGK, PIGL, PIGM, PIGN, PIGO, PIGP, PIGQ, PIGS, PIGT, PIGU, PIGV, PIGW, PIGY,
PIGZ, PIH1D1, PIH1D2, PIK3C2A, PIK3C2B, PIK3C3, PIK3CA, PIK3IP1, PIK3R1, PIK3R2, PIK3R4, PIKFYVE, PIM1, PIM2, PIMREG, PIN1, PIN4, PINLYP, PINX1, PIP4K2B, PIP4K2C, PIP4P1, PIP5K1A, PIP5K1C, PIP5KL1,
PIPOX, PIR, PISD, PITHD1, PITPNA, PITPNC1, PITPNM1, PITPNM3, PITX1, PITX3, PJA2, PJVK, PKD1L2, PKD2, PKD2L2, PKIB, PKM, PKMYT1, PKN2, PKN3, PKNOX1, PKP4, PLA2G15, PLA2G4B, PLA2G4C,
PLA2G4D, PLA2G4F, PLA2G6, PLAAT2, PLAC9, PLAG1, PLAGL2, PLAU, PLBD2, PLCB3, PLCD1, PLCD3, PLCG1, PLCG2, PLCXD2, PLD1, PLD3, PLD6, PLEC, PLEK2, PLEKHA1, PLEKHA2, PLEKHA3, PLEKHA6, PLEKHF2,
PLEKHG2, PLEKHG4, PLEKHG5, PLEKHH1, PLEKHH3, PLEKHJ1, PLEKHM3, PLEKHN1, PLEKHO2, PLGRKT, PLIN3, PLK2, PLK3, PLK4, PLLP, PLOD2, PLP2, PLPBP, PLPP1, PLPP2, PLPP5, PLPP6, PLPPR2, PLRG1, PLS1,
PLS3, PLSCR1, PLSCR3, PLXDC1, PLXNA2, PLXNB1, PLXNB2, PLXNB3, PMAIP1, PMEL, PMEPA1, PMF1, PMFBP1, PML, PMM1, PMPCA, PMPCB, PMS1, PMS2, PMVK, PNISR, PNKD, PNMA1, PNMT, PNN,
PNO1, PNPLA2, PNPLA3, PNPLA4, PNPLA6, PNPLA7, PNPLA8, PNPO, PNPT1, PNRC1, PNRC2, POC1A, POC5, PODNL1, POFUT1, POFUT2, POFUT3, POFUT4, POGK, POGLUT2, POLA1, POLA2, POLB, POLD1, POLD3,
POLD4, POLDIP2, POLDIP3, POLE, POLE2, POLE3, POLE4, POLG, POLG2, POLH, POLI, POLK, POLL, POLM, POLN, POLQ, POLR1A, POLR1B, POLR1C, POLR1F, POLR1G, POLR1H, POLR2A, POLR2B, POLR2C,
POLR2D, POLR2E, POLR2F, POLR2G, POLR2H, POLR2K, POLR2L, POLR2M, POLR3A, POLR3B, POLR3C, POLR3D, POLR3E, POLR3F, POLR3GL, POLR3H, POLR3K, POLRMT, POM121, POM121C, POMGNT2, POMK, POMP, POMT1, POMT2,
PON2, POP1, POP4, POP5, POP7, PORCN, POT1, POU2F1, POU2F3, POU6F1, PPA2, PPAN, PPARD, PPARGC1B, PPAT, PPCDC, PPEF1, PPFIA1, PPFIA3, PPFIA4, PPFIBP2, PPHLN1, PPIA, PPIB, PPIF,
PPIG, PPIH, PPIL2, PPIL3, PPIL4, PPIL6, PPIP5K2, PPM1B, PPM1D, PPM1F, PPM1G, PPM1H, PPM1J, PPM1L, PPM1M, PPME1, PPOX, PPP1CA, PPP1CB, PPP1CC, PPP1R12A, PPP1R12B, PPP1R12C, PPP1R13L, PPP1R14B,
PPP1R15A, PPP1R15B, PPP1R18, PPP1R21, PPP1R26, PPP1R35, PPP1R36, PPP1R37, PPP1R3C, PPP1R3D, PPP1R3E, PPP1R3G, PPP1R8, PPP1R9B, PPP2CA, PPP2CB, PPP2R1A, PPP2R1B, PPP2R2A, PPP2R2D, PPP2R3B, PPP2R3C, PPP2R5A, PPP2R5B, PPP2R5D,
PPP2R5E, PPP3CA, PPP3CB, PPP3R1, PPP4C, PPP4R3A, PPP4R3B, PPP6C, PPP6R1, PPP6R2, PPP6R3, PPRC1, PPT1, PPT2, PPTC7, PPWD1, PPY, PQBP1, PRADC1, PRAF2, PRAME, PRCC, PRCP, PRDM1, PRDM10,
PRDM11, PRDM16, PRDM4, PRDX2, PRDX3, PRDX5, PRDX6, PREB, PRELID1, PRELID2, PRELID3A, PREP, PREPL, PREX1, PRH1, PRICKLE3, PRICKLE4, PRIM1, PRIM2, PRKAA1, PRKAB1, PRKAB2, PRKACA, PRKACB, PRKAG1,
PRKAG3, PRKAR1A, PRKAR2A, PRKCE, PRKCH, PRKCI, PRKCSH, PRKD2, PRKDC, PRKRIP1, PRLR, PRMT1, PRMT2, PRMT3, PRMT5, PRMT6, PRMT7, PRMT9, PRND, PRNP, PROC, PROCR, PROKR1, PROSER1, PROSER3,
PRP4K, PRPF18, PRPF19, PRPF3, PRPF31, PRPF38A, PRPF38B, PRPF40A, PRPF40B, PRPF6, PRPF8, PRPSAP1, PRR11, PRR12, PRR13, PRR14, PRR14L, PRR15L, PRR25, PRR3, PRR34, PRR35, PRR5L, PRR7, PRRC2A,
PRRC2B, PRRC2C, PRRG2, PRRT1, PRRT2, PRSS21, PRSS22, PRSS27, PRSS36, PRSS48, PRSS51, PRTG, PRUNE1, PRXL2B, PRXL2C, PSAP, PSAPL1, PSAT1, PSCA, PSD, PSENEN, PSIP1, PSKH1, PSMA1, PSMA2,
PSMA3, PSMA4, PSMA5, PSMA6, PSMA7, PSMB1, PSMB10, PSMB2, PSMB3, PSMB4, PSMB6, PSMB7, PSMB8, PSMB9, PSMC1, PSMC2, PSMC3, PSMC3IP, PSMC4, PSMC5, PSMC6, PSMD1, PSMD11, PSMD12, PSMD13,
PSMD3, PSMD4, PSMD5, PSMD6, PSMD7, PSMD9, PSME2, PSME3, PSME3IP1, PSMF1, PSMG1, PSMG2, PSORS1C1, PSPC1, PSPH, PSRC1, PSTK, PSTPIP2, PTAFR, PTBP1, PTBP2, PTBP3, PTCD1, PTCD2, PTCD3,
PTEN, PTER, PTGDR2, PTGDS, PTGER1, PTGER4, PTGES, PTGES2, PTGES3, PTGES3L, PTGFRN, PTGR1, PTGR2, PTGR3, PTGS2, PTK2, PTK2B, PTK6, PTMS, PTOV1, PTP4A2, PTP4A3, PTPA, PTPMT1, PTPN1,
PTPN11, PTPN14, PTPN21, PTPN23, PTPN4, PTPN6, PTPN9, PTPRB, PTPRCAP, PTPRE, PTPRF, PTPRH, PTPRN, PTRH1, PTRH2, PTRHD1, PTS, PTTG1, PUDP, PUM1, PUM3, PURB, PURG, PUS1, PUS10,
PUS3, PUS7, PUS7L, PUSL1, PVR, PVRIG, PWP1, PWWP2A, PWWP3A, PXK, PXMP2, PXMP4, PXN, PXT1, PXYLP1, PYCR1, PYCR2, PYCR3, PYGB, PYGL, PYGM, PYGO2, PYM1, PYROXD2, PYURF,
QARS1, QDPR, QPCTL, QRFP, QRICH1, QSER1, QSOX1, QSOX2, QTGAL, QTMAN, QTRT1, R3HCC1, R3HCC1L, R3HDM2, RAB10, RAB11FIP2, RAB11FIP3, RAB11FIP4, RAB11FIP5, RAB13, RAB14, RAB18, RAB1A, RAB1B, RAB20,
RAB21, RAB23, RAB24, RAB25, RAB27A, RAB29, RAB2B, RAB30, RAB33B, RAB34, RAB35, RAB37, RAB3A, RAB3D, RAB3GAP2, RAB3IL1, RAB40C, RAB43, RAB5A, RAB5B, RAB5C, RAB5IF, RAB6A, RAB7A, RAB8A,
RAB8B, RABAC1, RABEPK, RABGAP1, RABGAP1L, RABGEF1, RABGGTA, RABGGTB, RABIF, RABL6, RAC1, RAC3, RAD1, RAD18, RAD23A, RAD23B, RAD50, RAD51, RAD51C, RAD51D, RAD52, RAD54B, RAD54L, RAD9A, RAD9B,
RAET1G, RAET1L, RAF1, RAG1, RAI1, RALA, RALBP1, RALGAPA1, RALGAPB, RALGDS, RALY, RAMAC, RAN, RANBP1, RANBP10, RANBP2, RANBP3, RANBP6, RANBP9, RANGAP1, RAP1GAP, RAP1GAP2, RAP1GDS1, RAP2A, RAP2B,
RAP2C, RAPGEF1, RAPGEF2, RAPGEF3, RAPGEF6, RAPH1, RARA, RARG, RARS1, RARS2, RASA1, RASA2, RASAL2, RASD1, RASD2, RASGRF1, RASGRP2, RASGRP3, RASL10B, RASSF1, RASSF5, RAVER1, RAVER2, RB1, RBAK
